# Splat_352, allen brain

Organism: Homo sapiens
Source: Human Reference Atlas ASCT+B tables
Organ: allen brain
References: Siletti, Kimberly et al. 2022. "Transcriptomic diversity of cell types across the adult human brain." bioRxiv. https://doi.org/10.1101/2022.10.12.511898; https://doi.org/10.1101/2022.10.12.511898

Gene markers (4):
- GATA3 (GATA binding protein 3)
- LHX1 (LIM homeobox 1)
- EBF3 (EBF transcription factor 3)
- LINC01210 (long independently transcribed non-coding RNA 1210)

Located in: midbrain (mesencephalon)
